autosomal dominant intellectual developmental disorder 21
Drosophila melanogaster, Alliance of Genome Resources disease annotations

An autosomal dominant intellectual developmental disorder that has material basis in an autosomal dominant mutation of the CTCF gene on chromosome 16q22.1.

Identifier: DOID:0070051
Synonyms: autosomal dominant mental retardation 21; autosomal dominant non-syndromic intellectual disability 21; CTCF-RELATED CONDITION; CTCF-RELATED DISORDER; CTCF-RELATED NEURODEVELOPMENTAL DISORDER; INTELLECTUAL DISABILITY-FEEDING DIFFICULTIES-DEVELOPMENTAL DELAY-MICROCEPHALY SYNDROME
Parent terms: is a autosomal dominant intellectual developmental disorder
Evidence codes: IEA electronic annotation

Associated genes (1):
- CTCF (CTCF): implicated, CEA (P{KK100986}unspecified) PMID:31239556; CEA (P{EPgy2}CTCF<EY15833>) PMID:31239556 | implicated via orthology, IEA based on CTCF (Hsa)
